Organism: Mus musculus
Source: Alliance of Genome Resources disease annotations
Evidence codes: IEA electronic annotation

Associated genes (5):
- Igf1r (insulin-like growth factor I receptor): marker via orthology, IEA based on IGF1R (Hsa)
- Men1 (multiple endocrine neoplasia 1): implicated via orthology, IEA based on MEN1 (Hsa)
- Met (met proto-oncogene, receptor tyrosine kinase): marker via orthology, IEA based on MET (Hsa)
- Mgmt (O-6-methylguanine-DNA methyltransferase): implicated via orthology, IEA based on MGMT (Hsa)
- Slc2a2 (solute carrier family 2 (facilitated glucose transporter), member 2): marker via orthology, IEA based on SLC2A2 (Hsa)

Disease: gastrinoma
A neuroendocrine tumor that results in an overproduction of gastric acid.
Identifier: DOID:5577
Synonyms: gastrin cell tumour; Gastrinomas; Gastrin Producing Tumor; Gastrin-Producing Tumors; gastrin secreting tumor; malignant gastrinoma
Parent terms: is a neuroendocrine tumor; is a pancreatic endocrine carcinoma
Child terms with annotated genes: duodenal gastrinoma (1)
